# sleeping sickness

Organism: Saccharomyces cerevisiae S288C
Source: Alliance of Genome Resources disease annotations
Evidence codes: ISS sequence or structural similarity

A trypanosomiasis that results from infection by Trypanosoma brucei and gambiense, which is transmitted by the bite of an infected tsetse fly (Glossina spp). The symptoms include fever, headache, joint pain, itching, confusion, sensory disturbances, poor coordination and sleep disturbances.

Associated genes (1):
- GPI10 (putative glycosylphosphatidylinositol-alpha 1,2 mannosyltransferase): implicated, ISS based on PIGB (Hsa) PMID:10954751

Identifier: DOID:10112
Synonyms: African sleeping sickness; African trypanosomiasis; human African trypanosomiasis; Nagana
Parent terms: is a trypanosomiasis
